Organism: Homo sapiens
Source: Harmonizome dataset GO Cellular Component Annotations 2025
Set type: cellular component
Association: gene-cellular component associations from curated gene annotations
Measurement: association by literature curation

Genes (9):
CFAP70, DNAI2, DNAI1, DNAL1, DNAH5, DNAH17, NME8, DNAH8, ODAD1

Set: outer dynein arm
Outer arm structure present on the outer doublet microtubules of ciliary and flagellar axonemes. Outer dynein arms contain 2-3 heavy chains, two or more intermediate chains and a cluster of 4-8 light chains. Inner and outer dynein arms have different functions in the generation of microtubule-based motility. (Gene Ontology, GO_0036157)
Link: http://amigo.geneontology.org/amigo/term/GO:0036157
